Organism: Canis lupus familiaris
Source: Gene Ontology annotations
Aspect: biological process
Evidence codes: IEA electronic annotation

Genes annotated directly (1):
- ZNF281 (zinc finger protein 281): involved in, IEA

GO term: embryonic body morphogenesis
The process in which the anatomical structures of the embryonic soma are generated and organized.
Identifier: GO:0010172
Parent terms: is a body morphogenesis; is a embryonic morphogenesis
